Gene set: 16618758-SuppTable2
Species: Homo sapiens
Database: Harmonizome dataset GeneSigDB Published Gene Signatures
Study: PMID:16618758
Link: http://genesigdb.org/genesigdb/signaturedetail.jsp?signatureId=16618758-SuppTable2
Set type: PubMedID
Association: gene-PubMedID associations by PubMedID of publication reporting gene signature
Measurement: association by data aggregation

Genes (97):
- ACADM (acyl-CoA dehydrogenase medium chain)
- ACO1 (aconitase 1)
- ACO2 (aconitase 2)
- AIP (AHR interacting HSP90 co-chaperone)
- ALDOA (aldolase, fructose-bisphosphate A)
- ANXA1 (annexin A1)
- AQP7 (aquaporin 7)
- ARF4 (ARF GTPase 4)
- ARL8B (ARF like GTPase 8B)
- ATG16L1 (autophagy related 16 like 1)
- ATP5F1A (ATP synthase F1 subunit alpha)
- ATP5MF (ATP synthase membrane subunit f)
- ATP9B (ATPase phospholipid transporting 9B)
- BRWD1 (bromodomain and WD repeat domain containing 1)
- BSG (basigin (Ok blood group))
- CBX4 (chromobox 4)
- CCNH (cyclin H)
- CDC42EP4 (CDC42 effector protein 4)
- CFL1 (cofilin 1)
- CHCHD2 (coiled-coil-helix-coiled-coil-helix domain containing 2)
- COX6C (cytochrome c oxidase subunit 6C)
- CPSF2 (cleavage and polyadenylation specific factor 2)
- CREG1 (cellular repressor of E1A stimulated genes 1)
- CTCF (CCCTC-binding factor)
- DAPK1 (death associated protein kinase 1)
- DCTN4 (dynactin subunit 4)
- DDAH2 (DDAH family member 2, ADMA-independent)
- DDX20 (DEAD-box helicase 20)
- DDX3X (DEAD-box helicase 3 X-linked)
- DDX3Y (DEAD-box helicase 3 Y-linked)
- DYSF (dysferlin)
- EPB41L1 (erythrocyte membrane protein band 4.1 like 1)
- ESRRA (estrogen related receptor alpha)
- ESRRB (estrogen related receptor beta)
- FAM89B (family with sequence similarity 89 member B)
- GALNT7 (polypeptide N-acetylgalactosaminyltransferase 7)
- H2AC25 (H2A clustered histone 25)
- HAUS1 (HAUS augmin like complex subunit 1)
- HLA-A (major histocompatibility complex, class I, A)
- HS6ST1 (heparan sulfate 6-O-sulfotransferase 1)
- ICAM1 (intercellular adhesion molecule 1)
- IDH2 (isocitrate dehydrogenase (NADP(+)) 2)
- KCTD10 (potassium channel tetramerization domain containing 10)
- KHDRBS1 (KH RNA binding domain containing, signal transduction associated 1)
- LAMA4 (laminin subunit alpha 4)
- LIN7C (lin-7 cell polarity scaffold C)
- LRRC8A (leucine rich repeat containing 8 VRAC subunit A)
- M6PR (mannose-6-phosphate receptor, cation dependent)
- MACROH2A1 (macroH2A.1 histone)
- MAP4K5 (mitogen-activated protein kinase kinase kinase kinase 5)
- MEF2C (myocyte enhancer factor 2C)
- MIR25 (microRNA 25)
- MLLT10 (MLLT10 histone lysine methyltransferase DOT1L cofactor)
- MMD (monocyte to macrophage differentiation associated)
- NDUFB11 (NADH:ubiquinone oxidoreductase subunit B11)
- NKX2-5 (NK2 homeobox 5)
- NUDT4 (nudix hydrolase 4)
- PA2G4 (proliferation-associated 2G4)
- PGRMC1 (progesterone receptor membrane component 1)
- PHKG2 (phosphorylase kinase catalytic subunit gamma 2)
- PIGO (phosphatidylinositol glycan anchor biosynthesis class O)
- PIGQ (phosphatidylinositol glycan anchor biosynthesis class Q)
- PLN (phospholamban)
- POLR1H (RNA polymerase I subunit H)
- PSMD7 (proteasome 26S subunit, non-ATPase 7)
- PTPRR (protein tyrosine phosphatase receptor type R)
- RAB8B (RAB8B, member RAS oncogene family)
- RIDA (reactive intermediate imine deaminase A)
- RIOX2 (ribosomal oxygenase 2)
- RNF111 (ring finger protein 111)
- S100A4 (S100 calcium binding protein A4)
- SATB1 (SATB homeobox 1)
- SENP6 (SUMO specific peptidase 6)
- SEPTIN4 (septin 4)
- SGK2 (serum/glucocorticoid regulated kinase 2)
- SGK3 (serum/glucocorticoid regulated kinase family member 3)
- SIN3A (SIN3 transcription regulator family member A)
- SLC2A1 (solute carrier family 2 member 1)
- SLC43A3 (solute carrier family 43 member 3)
- SMC4 (structural maintenance of chromosomes 4)
- SMPDL3A (sphingomyelin phosphodiesterase acid like 3A)
- SNAPC2 (small nuclear RNA activating complex polypeptide 2)
- SQSTM1 (sequestosome 1)
- STK39 (serine/threonine kinase 39)
- SYNPO (synaptopodin)
- TADA1 (transcriptional adaptor 1)
- TMC6 (transmembrane channel like 6)
- TMOD4 (tropomodulin 4)
- TNNT2 (troponin T2, cardiac type)
- TRDN (triadin)
- TRIM24 (tripartite motif containing 24)
- TSPAN31 (tetraspanin 31)
- UCP3 (uncoupling protein 3)
- ZBTB14 (zinc finger and BTB domain containing 14)
- ZFYVE21 (zinc finger FYVE-type containing 21)
- ZNF644 (zinc finger protein 644)
- ZRSR2P1 (ZRSR2 pseudogene 1)
